GO term: mitotic cytokinesis
Species: Saccharomyces cerevisiae S288C
Database: Gene Ontology annotations
Description: A cell cycle process that results in the division of the cytoplasm of a cell after mitosis, resulting in the separation of the original cell into two daughter cells.
Identifier: GO:0000281
Synonyms: cytokinesis after mitosis
Parent terms: is a cytoskeleton-dependent cytokinesis; is a mitotic cell cycle process
Child terms with annotated genes: cellular bud site selection (48); cellular bud neck septin ring organization (12); mitotic cytokinetic process (21); protein localization to mitotic actomyosin contractile ring (2)
Aspect: biological process
Evidence codes: IBA biological aspect of ancestor; IDA direct assay; IEA electronic annotation; IGI genetic interaction; IMP mutant phenotype

Genes annotated directly (12):
- ELM1 (serine/threonine protein kinase ELM1): involved in, IMP PMID:10725226
- MYO1 (myosin 1): involved in, IMP PMID:21173112; IEA
- CDC15 (serine/threonine protein kinase CDC15): involved in, IMP PMID:11267871
- CDC11 (septin CDC11): involved in, IMP PMID:4950437
- IQG1 (Iqg1p): involved in, IMP PMID:21173112
- CDC10 (septin CDC10): involved in, IMP PMID:4950437
- HOF1 (formin-binding protein HOF1): involved in, IGI with SHO1 PMID:22623719; IMP PMID:9774458
- MOB1 (Mob1p): involved in, IMP PMID:11564880
- CDC12 (septin CDC12): involved in, IMP PMID:4950437
- INN1 (Inn1p): involved in, IMP PMID:18344988; IMP PMID:22956544
- DBF20 (serine/threonine-protein kinase DBF20): involved in, IGI with DBF2 PMID:12937277
- CDC3 (septin CDC3): involved in, IDA PMID:12636916; IMP PMID:4950437; IEA

Genes annotated directly: involved in, IBA (4):
- BIR1 (survivin)
- TPM2 (tropomyosin TPM2)
- TPM1 (tropomyosin TPM1)
- MLC2 (Mlc2p)

Further genes annotated to more specific terms (68):
- ACT1 (actin)
- AFI1 (Afi1p)
- AIM44 (Aim44p)
- ARF3 (Arf family GTPase ARF3)
- ATC1 (Atc1p)
- AXL1 (Axl1p)
- AXL2 (Axl2p)
- BEM1 (phosphatidylinositol-3-phosphate-binding protein BEM1)
- BNI1 (formin BNI1)
- BNR1 (formin BNR1)
- BSP1 (Bsp1p)
- BUD14 (protein phosphatase regulator BUD14)
- BUD19 (Dubious open reading frame; unlikely to encode a functional protein, based on available experimental and comparative sequence data; not conserved in closely related Saccharomyces species; 88% of ORF overlaps the verified gene RPL39; diploid mutant displays a weak budding pattern phenotype in a systematic assay)
- BUD2 (GTPase-activating protein BUD2)
- BUD25 (Bud25p)
- BUD26 (Dubious open reading frame; unlikely to encode a functional protein, based on available experimental and comparative sequence data; not conserved in closely related Saccharomyces species; 1% of ORF overlaps the verified gene SNU56; diploid mutant displays a weak budding pattern phenotype in a systematic assay)
- BUD28 (Dubious open reading frame; unlikely to encode a functional protein, based on available experimental and comparative sequence data; not conserved in closely related Saccharomyces species; 98% of ORF overlaps the verified gene RPL22A; diploid mutant displays a weak budding pattern phenotype in a systematic assay)
- BUD3 (Bud3p)
- BUD31 (U2 snRNP complex subunit BUD31)
- BUD32 (serine/threonine protein kinase BUD32)
- BUD4 (Bud4p)
- BUD5 (Ras family guanine nucleotide exchange factor BUD5)
- BUD6 (formin-mediated actin nucleation enhancer)
- BUD7 (exomer complex subunit)
- BUD8 (Bud8p)
- BUD9 (Bud9p)
- CDC24 (Rho family guanine nucleotide exchange factor CDC24)
- CHS2 (chitin synthase CHS2)
- CHS5 (Chs5p)
- CLA4 (serine/threonine protein kinase CLA4)
- CYK3 (Cyk3p)
- DMA1 (ubiquitin-conjugating protein DMA1)
- DMA2 (ubiquitin-conjugating protein DMA2)
- ERV14 (cornichon family protein)
- GLC7 (type 1 serine/threonine-protein phosphatase catalytic subunit GLC7)
- HKR1 (Hkr1p)
- MLC1 (Mlc1p)
- MSB2 (Msb2p)
- MYO3 (myosin 3)
- MYO5 (myosin 5)
- NBA1 (Nba1p)
- NIS1 (Nis1p)
- PAN1 (actin cytoskeleton-regulatory complex protein PAN1)
- PEA2 (Pea2p)
- PEF1 (Pef1p)
- PFY1 (profilin)
- PKC1 (protein kinase C)
- RAX1 (Rax1p)
- RAX2 (Rax2p)
- RGA1 (GTPase-activating protein RGA1)
- RHO1 (Rho family GTPase RHO1)
- RSR1 (Ras family GTPase RSR1)
- RTS1 (protein phosphatase 2A regulatory subunit RTS1)
- RVS167 (amphiphysin)
- SHO1 (osmosensor SHO1)
- SHS1 (septin SHS1)
- SPA2 (Spa2p)
- SPH1 (Sph1p)
- SPR28 (septin SPR28)
- STE20 (mitogen-activated protein kinase kinase kinase kinase STE20)
- THP1 (Thp1p)
- VHS2 (Vhs2p)
- VPS4 (AAA family ATPase VPS4)
- VRP1 (Vrp1p)
- YCK1 (serine/threonine protein kinase YCK1)
- YCK2 (serine/threonine protein kinase YCK2)
- YOR300W
- ZIP1 (Zip1p)
